negative regulation of multicellular organismal process
Danio rerio, Gene Ontology annotations

Any process that stops, prevents, or reduces the frequency, rate or extent of an organismal process, the processes pertinent to the function of an organism above the cellular level; includes the integrated processes of tissues and organs.

Identifier: GO:0051241
Synonyms: down regulation of multicellular organismal process; down-regulation of multicellular organismal process; downregulation of multicellular organismal process
Parent terms: is a negative regulation of biological process; is a regulation of multicellular organismal process
Regulates: negatively regulates multicellular organismal process
Child terms with annotated genes: negative regulation of cytokine production (13); negative regulation of epithelial to mesenchymal transition (3); negative regulation of very-low-density lipoprotein particle remodeling (1); negative regulation of lipoprotein particle clearance (1); negative regulation of ossification (4); negative regulation of nervous system process (1); negative regulation of tissue remodeling (1); negative regulation of renal sodium excretion (1); negative regulation of keratinocyte differentiation (2); negative regulation of photoreceptor cell differentiation (2); negative regulation of behavior (3); negative regulation of muscle organ development (3); negative regulation of coagulation (8); negative regulation of cell activation (14); negative regulation of nervous system development (13); negative regulation of digestive system process (1); negative regulation of cartilage development (1); negative regulation of vasculature development (22); negative regulation of stem cell population maintenance (2); negative regulation of blood circulation (2); negative regulation of hemopoiesis (10); negative regulation of cardiocyte differentiation (1); negative regulation of determination of dorsal identity (1); negative regulation of mesenchymal cell proliferation involved in lung development (1)
Aspect: biological process
Evidence codes: IEA electronic annotation

Genes annotated directly: involved in, IEA (7):
- otud5b (OTU deubiquitinase 5b)
- eys (EGF-like photoreceptor maintenance factor)
- ptenb (phosphatase and tensin homolog B)
- ptena (phosphatase and tensin homolog A)
- kat8 (lysine acetyltransferase 8)
- otud5a (OTU deubiquitinase 5a)
- ovol1a (ovo-like zinc finger 1a)

Further genes annotated to more specific terms (98):
- adgrb1a (adhesion G protein-coupled receptor B1a)
- adgrb2 (adhesion G protein-coupled receptor B2)
- adgrb3 (adhesion G protein-coupled receptor B3)
- ahsga (alpha 2-HS glycoprotein a)
- aida (axin interactor, dorsalization associated)
- angptl3 (angiopoietin like 3)
- apoc1 (apolipoprotein C1)
- arg1 (arginase 1)
- arhgap18 (Rho GTPase activating protein 18)
- banf1 (barrier to autointegration nuclear assembly factor 1)
- cdh5 (cadherin 5)
- clstn3 (calsyntenin 3)
- cnmd (chondromodulin)
- cpb2 (carboxypeptidase B2 (plasma))
- cptp (ceramide-1-phosphate transfer protein)
- ctps1a (CTP synthase 1a)
- dip2ba (DIP2 acetate--CoA ligase B (putative)a)
- dlk2 (delta like non-canonical Notch ligand 2)
- dlx1a (distal-less homeobox 1a)
- dlx2a (distal-less homeobox 2a)
- epha4a (eph receptor A4a)
- epha4b (eph receptor A4b)
- extl3 (exostosin like glycosyltransferase 3)
- f7i (coagulation factor VIIi)
- fap (fibroblast activation protein, alpha)
- fbxw7 (F-box and WD repeat domain containing 7)
- fga (fibrinogen alpha chain)
- fxr1 (FMR1 autosomal homolog 1)
- gltpd2a (glycolipid transfer protein domain containing 2a)
- gpatch3 (G-patch domain containing 3)
- gpr137ba (G protein-coupled receptor 137Ba)
- gpr65 (G protein-coupled receptor 65)
- her11 (hairy-related 11)
- her8a (hairy-related 8a)
- hif1an (hypoxia inducible factor 1 subunit alpha inhibitor)
- ilrun (inflammation and lipid regulator with UBA-like and NBR1-like domains)
- ins (preproinsulin)
- irf2bp2b (interferon regulatory factor 2 binding protein 2b)
- ism1 (isthmin 1)
- kng1 (kininogen 1)
- krit1 (KRIT1 ankyrin repeat containing)
- lgr4 (leucine rich repeat containing G protein-coupled receptor 4)
- llgl2 (LLGL scribble cell polarity complex component 2)
- loxl2a (lysyl oxidase like 2a)
- loxl2b (lysyl oxidase like 2b)
- loxl3a (lysyl oxidase like 3a)
- loxl3b (lysyl oxidase like 3b)
- mc4r (melanocortin 4 receptor)
- med23 (mediator complex subunit 23)
- mstnb (myostatin b)
- n4bp1 (nedd4 binding protein 1)
- neurog1 (neurogenin 1)
- notch1a (notch receptor 1a)
- npas4l (neuronal PAS domain protein 4 like)
- pag1 (phosphoprotein membrane anchor with glycosphingolipid microdomains 1)
- per2 (period circadian clock 2)
- phf14 (PHD finger protein 14)
- pias4a (protein inhibitor of activated STAT, 4a)
- plg (plasminogen)
- pln1 (phospholamban 1)
- ppp1r11 (protein phosphatase 1, regulatory (inhibitor) subunit 11)
- prtga (protogenin homolog a (Gallus gallus))
- ptch1 (patched 1)
- ptch2 (patched 2)
- ptger3 (prostaglandin E receptor 3 (subtype EP3))
- qki2 (QKI, KH domain containing, RNA binding 2)
- qkia (QKI, KH domain containing, RNA binding a)
- rflnb (refilin B)
- rgs2 (regulator of G protein signaling 2)
- ripor2 (RHO family interacting cell polarization regulator 2)
- s1pr1 (sphingosine-1-phosphate receptor 1)
- samsn1b (SAM domain, SH3 domain and nuclear localisation signals 1b)
- sars1 (seryl-tRNA synthetase 1)
- sc:d189 (sc:d189)
- sdhaf2 (succinate dehydrogenase complex assembly factor 2)
- serpina10b (serpin peptidase inhibitor, clade A (alpha-1 antiproteinase, antitrypsin), member 10b)
- shoc2 (SHOC2 leucine rich repeat scaffold protein)
- si:dkey-70p6.1 (si:dkey-70p6.1)
- sirt2 (sirtuin 2 (silent mating type information regulation 2, homolog) 2 (S. cerevisiae))
- slit3 (slit homolog 3 (Drosophila))
- spi1b (Spi-1 proto-oncogene b)
- sppl2b (signal peptide peptidase like 2B)
- spx (spexin hormone)
- thbs1a (thrombospondin 1a)
- thbs1b (thrombospondin 1b)
- thbs2a (thrombospondin 2a)
- thbs2b (thrombospondin 2b)
- tmem178a (transmembrane protein 178a)
- tmem53 (transmembrane protein 53)
- tmx1 (thioredoxin-related transmembrane protein 1)
- tncb (tenascin Cb)
- tnfaip8l2a (tumor necrosis factor, alpha-induced protein 8-like 2a)
- tnfaip8l2b (tumor necrosis factor, alpha-induced protein 8-like 2b)
- tp53 (tumor protein p53)
- tyrobp (transmembrane immune signaling adaptor TYROBP)
- yjefn3 (YjeF N-terminal domain containing 3)
- zgc:113337 (zgc:113337)
- zgc:153759 (zgc:153759)
